# phosphotransferase activity, for other substituted phosphate groups (GO:0016780)

Organism: Homo sapiens
Source: miEAA, GO Annotations indirect mature

microRNAs (109):
- hsa-let-7b-5p
- hsa-miR-106a-3p
- hsa-miR-122-5p
- hsa-miR-1247-3p
- hsa-miR-125a-3p
- hsa-miR-1295b-3p
- hsa-miR-1297
- hsa-miR-1304-3p
- hsa-miR-130a-3p
- hsa-miR-130b-3p
- hsa-miR-130b-5p
- hsa-miR-1470
- hsa-miR-183-5p
- hsa-miR-186-5p
- hsa-miR-18a-3p
- hsa-miR-1913
- hsa-miR-1914-5p
- hsa-miR-196a-5p
- hsa-miR-1976
- hsa-miR-203b-3p
- hsa-miR-2115-5p
- hsa-miR-215-3p
- hsa-miR-26a-5p
- hsa-miR-26b-5p
- hsa-miR-301a-3p
- hsa-miR-301b-3p
- hsa-miR-30d-5p
- hsa-miR-3124-3p
- hsa-miR-3135b
- hsa-miR-3136-5p
- hsa-miR-3186-5p
- hsa-miR-3199
- hsa-miR-324-3p
- hsa-miR-340-3p
- hsa-miR-3616-5p
- hsa-miR-3648
- hsa-miR-3652
- hsa-miR-3655
- hsa-miR-365a-5p
- hsa-miR-365b-5p
- hsa-miR-3664-5p
- hsa-miR-3666
- hsa-miR-378a-5p
- hsa-miR-3913-3p
- hsa-miR-3929
- hsa-miR-3934-5p
- hsa-miR-4279
- hsa-miR-4287
- hsa-miR-4295
- hsa-miR-4313
- hsa-miR-4430
- hsa-miR-4439
- hsa-miR-4465
- hsa-miR-4469
- hsa-miR-4478
- hsa-miR-4513
- hsa-miR-454-3p
- hsa-miR-4633-5p
- hsa-miR-4667-3p
- hsa-miR-4680-5p
- hsa-miR-4685-3p
- hsa-miR-4722-3p
- hsa-miR-4795-5p
- hsa-miR-489-3p
- hsa-miR-500b-3p
- hsa-miR-504-3p
- hsa-miR-516a-3p
- hsa-miR-516b-3p
- hsa-miR-5193
- hsa-miR-5197-5p
- hsa-miR-519a-3p
- hsa-miR-519b-3p
- hsa-miR-519c-3p
- hsa-miR-532-5p
- hsa-miR-573
- hsa-miR-606
- hsa-miR-625-3p
- hsa-miR-6513-3p
- hsa-miR-660-3p
- hsa-miR-6727-3p
- hsa-miR-6728-3p
- hsa-miR-6729-3p
- hsa-miR-6747-3p
- hsa-miR-6773-3p
- hsa-miR-6778-3p
- hsa-miR-6790-3p
- hsa-miR-6791-3p
- hsa-miR-6818-3p
- hsa-miR-6821-3p
- hsa-miR-6827-3p
- hsa-miR-6829-3p
- hsa-miR-6836-3p
- hsa-miR-6855-3p
- hsa-miR-6857-3p
- hsa-miR-6867-3p
- hsa-miR-6869-3p
- hsa-miR-6872-3p
- hsa-miR-6879-3p
- hsa-miR-6881-3p
- hsa-miR-7113-3p
- hsa-miR-7158-3p
- hsa-miR-7162-5p
- hsa-miR-764
- hsa-miR-767-5p
- hsa-miR-769-5p
- hsa-miR-8052
- hsa-miR-8062
- hsa-miR-877-3p
- hsa-miR-92b-5p
